Factor: xbp-1 (X-box-binding protein 1)
Organism: Caenorhabditis elegans
Source: GTRD 18.06
Method: at least one ChIP-seq meta-cluster of the factor in the promoter, -1000 to +100 bp from the transcription start site

Bound genes (2333):
F26F12.15, Y18D10A.4, maph-1.1, T06G6.13, dpy-22, spr-1, F44E7.4, F02C12.3, cyb-1, T08B2.t1, umps-1, sds-22, larp-1, F37F2.2, nos-3, F29A7.4, C02F12.t1, twk-5, Y48A6B.3, C36E6.2, dnsn-1, T15B12.t1, K08B12.6, 21ur-15419, rps-15A,
algn-6, Y38E10A.22, zip-1, E01G4.7, C17C3.23, brc-1, C43G2.t1, F12F6.14, smg-8, srpa-68, snr-4, sluh-7, dpsm-1, acin-1, cdc-14, F21D5.7, Y43F8C.22, C47G2.3, F52C9.t1, smy-2, col-63, T04C12.24, Y62F5A.12, sqv-6, hst-6,
spig-16, ZK795.3, rom-4, bir-1, K11H12.8, cav-2, mrpl-18, F33H2.3, rpn-5, F40F8.1, W03F8.4, mys-1, spgt-1, W09G10.t1, npp-14, sir-2.2, gna-1, hip-1, drap-1, phaf-1, B0464.6, ccz-1, slrp-1, F17C11.4, F20D12.12,
taf-12, trm-2A, C14A11.9, hyls-1, W02H5.11, rpb-3, czw-1, F42D1.5, C01G8.10, B0041.9, VC5.2, F26F2.7, ags-3, C18A3.14, C56C10.15, rpl-6, Y39B6A.43, nuo-1, B0393.10, taf-4, luc-7L3, ekl-6, F17H10.t1, exos-4.1, K04F10.7,
WBGene00017915, copz-1, C54E4.10, hira-1, imb-1, C17G10.14, Y57E12AL.6, fubl-2, F38E9.8, W09D6.t1, C36E8.11, mrpl-58, rpl-4, rps-12, suco-1, F22B3.16, sec-61.G, mir-56, F42D1.7, M02B7.2, tmed-4, atg-9, AH9.7, cbpl-1, ubq-2,
B0361.13, rpl-21, syf-3, 21ur-2599, madf-11, algn-5, F54C9.17, C14B9.2, F44E5.4, asb-2, Y17G7B.18, isw-1, K07C5.3, isy-1, C01B10.48, Y37B11A.3, ahsa-1, cpn-3, phf-14, gpap-1, mir-55, tag-267, nmad-1, klp-13, ZK970.10,
C07H6.2, F08G12.3, T28C6.7, bath-42, pals-22, ints-2, 21ur-11261, dnj-22, dbt-1, F02E9.1, fcd-2, eif-2Bdelta, B0432.10, mig-5, tsn-1, ZK994.t2, C25F6.10, Y77E11A.7, jun-1, F08G2.5, ubxn-1, rfgp-2, paa-1, D1005.10, K04F10.1,
VF23B12L.1, nrd-1, 21ur-138, apy-1, C29E4.12, try-3, gakh-1, ddp-1, C03B1.16, DL2.2, F53H4.4, rps-28, trr-1, WBGene00016041, unc-16, smgl-2, 21ur-6681, F55G7.6, Y92H12BR.2, rpl-10L, Y39A1A.21, mics-1, mig-38, F58A3.6, hach-1,
btf-1, agl-1, set-2, tent-5, scc-2, Y39B6A.74, clec-126, 21ur-15210, mec-6, F09E5.3, F36H1.13, srpr-1.2, C34D10.1, C05D2.16, B0464.9, mask-1, ruvb-1, Y105C5A.1272, dnj-13, F08G2.10, F09B9.7, farl-11, rde-10, C05H8.4, snu-13,
R186.3, R04D3.t3, set-16, lias-1, pbs-2, sqd-1, T28F4.4, F19F10.11, rpl-41.2, Y82E9BR.3, klp-19, acs-19, npp-3, K08E7.12, lev-9, cert-1, mre-11, snpc-3.4, Y67H2A.2, ndub-8, K08F4.14, F49D11.13, wdr-46, his-61, C38C6.t1,
T28D6.15, cpna-5, H35B03.2, R04F11.5, ddx-15, clec-104, D1046.11, E04F6.6, chk-1, dpy-23, B0524.6, W03C9.t1, F35A5.8, rab-1, Y39A1A.22, tomm-20, mdt-26, T27E9.2, rbbp-5, fkb-2, ddx-17, 21ur-13468, asg-2, nrde-4, linc-108,
mgrn-1, hst-2, R07E4.5, C33A11.2, cct-7, pole-1, R166.2, glo-4, tyr-3, inf-1, acy-1, pqn-70, 21ur-9650, C36B7.6, C05C10.3, pms-2, tufm-2, cox-6A, apa-2, F17E5.2, C07A12.19, smap-1, F55A11.13, spn-4, C14B9.10,
F52C12.2, Y55F3BR.17, mtm-9, grld-1, linc-118, W06H8.15, swsn-4, F54C4.4, snu-66, F16A11.13, W08E12.7, ZK829.7, mir-80, pek-1, nfx-1, aakg-5, dnj-10, F43H9.4, T22C1.12, rpl-37A, rsp-3, W06H8.5, Y47G6A.14, wshc-2, 21ur-10250,
emb-4, R10E11.10, nep-26, his-4, his-24, ZK593.13, col-38, K06A4.t1, F53C11.5, K06A4.13, C37A2.8, R148.3, F58F12.1, nurf-1, T13F2.6, Y54E10BR.2, ppm-1.G, reps-1, cup-14, sdha-1, pas-4, 21ur-13979, ostb-1, fust-1, Y54E10A.10,
21ur-8401, C05G6.t1, tfg-1, F30H5.4, gei-6, E02D9.1, tbb-1, C37C3.16, dpy-27, Y7A9D.63, gphr-1, smrd-1, cdc-48.1, C15H9.9, xpo-3, W04D2.14, mma-1, Y52B11A.3, ubc-12, K07C10.2, C05H8.3, rpl-11.2, Y119D3B.12, aipl-1, C16B8.t2,
W01G7.4, klc-1, rpn-11, rbm-3.1, chin-1, C08F8.13, atp-1, H14E04.2, knl-2, F17C8.10, F17H10.1, W04C9.4, Y7A9D.t2, C39F7.5, ears-2, cebp-1, unc-50, F25D7.11, B0361.11, C25A11.2, act-4, mlc-5, 21ur-11151, rrsr-1, hel-1,
vha-15, sas-5, Y38A10A.10, clsp-1, ero-1, R151.12, nol-56, epg-9, tmem-131, cec-3, let-607, R07E4.3, F09E5.11, thoc-5, tpp-2, K04G7.1, rsp-6, mrps-17, cnk-1, mif-3, hgap-2, his-3, F38B7.3, C55A6.1, F27D4.7,
madf-9, Y39B6A.37, ZK899.9, F41D9.t1, snpn-1, C29E4.13, M28.13, penr-1, F27C1.16, ccar-1, mrps-21, bop-1, Y48B6A.21, adm-4, rpl-18, F27C1.17, F38A5.2, cdf-1, pro-3, H06I04.9, Y54G11A.2, hxk-2, pcrg-1, wip-1, Y71F9AL.19,
21ur-11529, mdh-2, slmp-1, lem-4, F27C1.2, F54C9.16, C33G3.12, thum-1, rab-11.1, C14B9.14, rsp-1, rpl-36A, dscc-1, rpl-32, snx-13, eef-1B.2, unc-40, psf-1, C08D8.3, linc-35, Y34B4A.15, calu-1, rps-29, rps-11, pkg-2,
W03H9.2, F55G7.t2, F08B6.1, D2021.6, B0250.5, pbs-7, C23G10.7, lst-5, Y106G6H.16, dld-1, pch-2, F54D5.18, cest-5.1, F01G4.4, scyl-1, ints-1, manf-1, rib-2, metl-1, M02F4.12, ain-1, F47B7.12, C14B9.12, F40F11.3, K04B12.8,
pqn-80, 21ur-3718, 21ur-9319, lep-2, K04B12.2, crh-2, ttc-4, nuo-6, mir-65, ifet-1, ints-9, spin-4, rme-4, gfi-3, sel-1, pold-1, har-1, C17H12.32, ZK643.5, Y61A9LA.10, rad-23, rps-26, phb-2, npp-12, F13H8.2,
pak-2, tag-266, eif-2Bepsilon, Y75B8A.31, C24H11.2, tag-124, Y105C5A.1268, rack-1, C16C10.4, ufbp-1, pqn-41, T08B6.64, C49F8.10, mrpr-1, kgb-1, nhl-2, din-1, F53G12.12, F36A2.7, wdr-5.3, M110.3, mppb-1, C14F11.29, R13A5.7, pqbp-1.2,
rbc-2, F16H9.6, C42D8.t1, rpn-3, C33A12.3, dct-18, nol-14, spo-11, sly-1, ile-2, F44B9.8, ints-11, F59C6.18, famh-136, C01G10.9, mrpl-35, popl-1, eas-1, Y53G8AM.8, smu-2, alg-5, mir-54, pdi-2, fars-1, F38E11.25,
kup-1, T28B4.14, Y76B12C.3, teg-1, W02F12.11, C18A11.13, elof-1, T14G11.1, sym-3, R04E5.9, rpl-29, 21ur-9015, F26D10.23, ndrr-2, rpl-37.1, ucr-2.2, apb-1, pcaf-1, F41D9.t2, C41C4.15, rps-9, F01D4.5, top-2, F07A11.10, knl-3,
F55G7.1, pab-1, rpl-36, T01H3.3, ZK970.11, F38E1.6, exoc-7, exos-2, mir-1831, linc-126, spat-2, sls-2.9, R12C12.6, Y50D4A.4, usp-48, F54H12.9, cyc-1, snu-23, T24B8.7, usp-4, F49D11.t1, F17C11.15, C02B4.t2, pdhk-2, ipla-2,
F57A8.1, csn-1, lmtr-3, B0546.4, rer-1, C26C6.12, rpl-28, sftb-6, W09C5.1, T28B11.1, lntl-1, W03C9.11, F10E9.4, impt-1, T26G10.1, cmk-1, praf-3, dhs-25, prmt-1, Y82E9BR.t1, patr-1, air-2, piit-1, npp-6, srpr-2.2,
C05B10.19, rpl-7A, szy-20, K11H12.12, sop-2, mafr-1, Y47H9C.14, yju-2, vig-1, F09E10.10, R151.11, enu-3.1, Y39B6A.13, vps-72, Y59E1B.5, rsp-2, use-1, C06B3.7, linc-92, vha-13, ndab-2, T21B4.19, lron-10, ciao-1, T06C12.16,
R10E4.1, rund-1, ddx-46, Y37E3.29, gcn-1, cox-6C, C04A11.t1, dli-1, sel-9, C34C12.2, Y41C4A.9, F13A7.14, cts-1, tag-229, ran-1, egl-21, 21ur-5867, frg-1, wht-3, smcr-8, dnj-7, C27C12.1, Y55F3BR.9, Y94H6A.3, mcm-3AP,
T21B4.18, unc-23, rps-13, ska-1, 21ur-10291, memb-1, C17G1.9, uba-2, act-2, T23G11.11, prel-3, F56C9.10, C28A5.7, F31D4.2, M01E5.8, dlk-1, Y49E10.16, F33C8.9, C10C6.8, H06I04.8, Y41C4A.11, T06D8.11, rpl-17, npp-19, ttc-7,
npp-18, vpr-1, dpm-3, ima-2, C27C12.4, C56C10.14, C24H11.t1, C04C11.8, F25H2.15, nspc-17, pisy-1, nfi-1, B0212.t1, set-26, rpl-30, pcn-1, pdi-1, hsp-1, ZK20.9, ZK265.11, B0207.6, dhhc-7, abtm-1, zip-11, C27A2.10,
fkb-6, srpa-72, vha-9, W02B3.3, F02E9.5, T04C10.8, C46C2.12, C15C6.3, math-33, snrp-40.1, htz-1, C32D5.11, cdc-73, sel-10, rpt-2, R53.4, F44E7.9, srh-16, eef-1B.1, cct-1, sec-24.1, ced-5, K02C4.7, Y37E3.20, pkhm-2,
cyn-1, F32E10.10, F41D9.t3, nra-2, set-4, C34B4.2, mir-5547, cdl-1, Y60A3A.8, F29G9.10, lin-46, cyn-8, Y41D4B.4, F47B7.10, C54C6.8, daf-10, anr-20, Y111B2A.25, ekl-1, his-67, C26F1.14, dagl-2, spot-1, ZK899.10, epg-7,
ubh-4, atx-2, vps-25, csb-1, C10F3.15, K08F9.4, his-5, smc-3, gmps-1, rps-19, abhd-11.2, copb-2, F02D10.12, T04C12.18, T27D1.4, malt-1, H40L08.1, usp28, F33C8.7, spe-48, dib-1, Y15E3A.8, uggt-1, dnj-28, T06D8.9,
ergi-3, Y51H7C.7, F46B6.15, F52B11.2, eif-2Bgamma, ift-81, ttc-37, erm-1, cpr-9, rsl-24D1, C06A5.3, C53H9.3, pqbp-1.1, B0457.2, T24H10.11, E03E2.t1, K09A11.t1, snrp-3, pde-12, F28F8.9, C28G1.8, ahcy-1, T06H11.t2, Y7A9D.62, F54D11.4,
rpl-14, T10B5.13, hrpa-1, kle-2, 21ur-3824, rps-6, K08E7.11, C37H5.15, wrb-1, C15H11.11, cyl-1, vps-36, lgg-1, F47B7.2, Y38E10A.t1, anr-43, cyn-3, gtsf-1, ubxn-2, W01D2.3, F46G11.19, lmd-2, rsp-8, tre-1, W09B6.4,
F47E1.t1, nhr-34, C28G1.2, cpsf-1, grk-1, C18A3.12, R08D7.4, F09E5.9, C45G9.11, citk-2, C26F1.3, nxf-1, cyc-2.1, F56F3.10, piga-1, C05D2.17, B0205.9, C03A3.t1, C49A9.10, pcmd-1, M01E5.t1, ruvb-2, F53H1.3, K02A4.9, 21ur-1815,
aly-2, Y76B12C.6, B0035.19, gcn-2, F12F6.17, cul-4, K04C2.t3, T02E1.2, 21ur-8870, cox-5B, K07D4.1, rpl-15, mrpl-47, his-31, mir-5595, cct-2, cpf-1, ztf-7, R144.16, cap-2, gcc-1, rps-20, F39B2.14, mrps-24, F44E2.8,
K02F2.5, rpl-18A, ins-39, F57F5.t1, pdp-1, snr-2, hil-7, 21ur-12468, tsp-21, F32B5.9, Y24D9A.9, lelo-4, madd-3, F21C3.7, ppm-1.D, cmtr-1, swsn-6, efl-1, ran-3, trpp-10, met-1, mans-3, T14F9.13, gtbp-1, rpsa-1,
ubc-3, ppm-1.H, Y43F8B.2, C02F5.15, F13G3.10, F29A7.3, B0511.17, F22D6.9, sls-2.7, rrf-2, athp-1, T14G8.3, ZK622.4, T10B5.3, aps-1, ZC8.6, F29A7.6, jmjd-4, uncp-18, C26B2.7, rfgp-1, pigm-1, snr-6, wdr-12, 21ur-8662,
eef-1G, dyn-1, C34G6.13, K10D2.5, C52E4.14, Y53F4B.48, his-32, R53.9, his-68, rps-3A, rpl-34, K12H4.5, emb-1, atp-3, aip-1, C24H12.4, tipn-1, hpr-17, Y41D4A.6, ced-9, fubl-3, R01E6.19, his-62, C47G2.4, W09G10.t3,
K02F2.11, 21ur-14318, cdk-9, 21ur-14295, C25A1.1, sip-1, F10G7.9, Y105E8A.2, got-2.2, rps-23, mrpl-23, C36B1.16, C14F11.31, F43H9.5, F41B4.1, C14C10.8, Y57E12AL.1, C06A1.9, rpn-2, cec-5, ttr-16, F19C6.11, Y71G12A.4, cids-2, tbc-14,
prpf-4, F55A11.11, F46G11.11, Y38E10A.24, rtcb-1, ZK973.8, erfa-3, timm-17B.1, haf-2, T28D6.13, R53.11, Y49F6B.2, nbet-1, K08D12.3, W06D4.3, bli-6, rps-3, eelo-2, F54D10.5, tofu-1, Y18D10A.3, C16A3.11, sas-4, hsp-110, dnj-1,
T04A8.17, flcn-1, daf-15, cebp-2, akt-2, F44E5.5, rbg-1, T07H6.t2, T07A9.12, Y75B8A.23, T10B5.4, snr-1, R11.t2, F10E9.5, tba-2, coa-3, sucl-1, rpl-35A, B0393.12, dhhc-4, wshc-4, K07B1.7, pola-1, F08G2.13, phm-2,
vha-1, B0412.7, sor-3, C51F7.3, rad-54.L2, oga-1, nucb-1, rft-2, lin-13, adr-1, D2096.14, C01B10.9, F35D11.4, mdt-6, F09E5.18, F46G11.t1, F38E11.10, zfr-1, Y95B8A.6, C24G6.10, mcm-10, C06A6.14, atp-2, F08G2.4, ZK563.8,
F32D8.13, nuaf-1, 21ur-2361, fem-2, mdt-19, cdkr-3, F40F11.5, D1005.4, sac-2, 21ur-8976, F28D1.13, 21ur-10581, R04D3.t2, vps-51, dnj-19, mrpl-40, cye-1, F09A5.11, Y41E3.459, chst-1, C14B1.2, paqr-1, B0280.22, slc-30A5, bag-1,
R03G8.4, F47D12.9, nifk-1, C26F1.13, F44E2.9, R12E2.18, C54C6.9, spcs-1, F58D5.t1, Y41E3.1, slr-2, ekl-4, ckb-2, dpy-18, Y71H2AM.20, 21ur-4225, scpl-3, F53G12.15, T04C10.7, cdc-6, 21ur-12945, col-71, C17C3.22, phka-1, C28A5.9,
WBGene00021803, K01G5.11, F09G2.14, T27A3.12, Y41C4A.23, Y55F3AR.2, hsr-9, pab-2, F25H9.7, lnp-1, ZK484.6, elb-1, hsp-3, dhs-2, nmat-2, C04E7.t1, C49H3.14, rpn-9, C55A6.10, dna-2, W04D2.7, Y71F9AM.7, immt-1, T24B8.12, mut-15,
T10E9.8, par-5, ipla-6, C53B7.8, eef-2, puf-9, cdk-12, timm-23, ccm-3, mak-2, eelo-1, wve-1, T09B4.3, mrpl-17, mrps-28, LLC1.120, chmp-7, D1046.6, F07A11.15, M02F4.t1, ZK1307.8, F15G9.8, Y46E12BL.2, F30A10.9, jmjd-1.2,
W04C9.2, xnd-1, C09H10.13, DL2.1, xpo-7, M7.15, zfp-3, W04A8.6, hrpr-1, mrt-2, VF15C11L.1, W06B11.7, R12E2.13, W04D2.4, 21ur-12119, ccch-3, usp-3, fah-1, K04D7.17, ppgn-1, eel-1, Y59A8B.24, par-2, F57B10.17, VW02B12L.2,
ZK1236.5, F54E7.10, spd-5, C15C7.12, C52G5.t1, ZK154.5, nol-10, T27A3.9, atg-16.1, R12C12.8, E01B7.2, C09B8.4, mbf-1, F49D11.12, 21ur-10927, B0035.15, eif-3.B, rfc-4, ran-5, his-37, mdf-2, hpr-9, C53B4.3, crt-1, unc-69,
ile-1, ppk-3, lpd-7, F59A7.8, mdt-22, K07C5.13, cct-8, K08F11.7, pifk-1A, C25F6.12, atf-6, prp-19, C30C11.14, tos-1, mig-22, F52C9.10, lrpr-1, fzo-1, epg-8, urm-1, Y39A1A.28, C46C2.8, ife-2, mrpl-37, W03G11.t1,
K02B12.11, R11.t3, plp-2, mir-2214, C33G3.t2, Y49F6B.8, zipt-11, enpl-1, F39G3.3, Y17G7B.25, drr-2, C03H5.5, K04C2.11, cfim-2, rpl-31, B0285.3, klp-18, T09A5.15, 21ur-14718, lhgd-1, mes-2, rab-5, W01A8.2, R186.8, C37H5.5,
zipt-9, T26C11.t1, fbxl-2, mrps-31, F32A11.1, rpb-12, F29C4.9, ndk-1, F56F3.11, vps-60, linc-50, B0041.8, arx-7, rpb-7, Y24D9A.10, skih-2, 21ur-13751, nse-4, Y67A10A.14, F45E4.6, mrpl-15, egl-30, F54D5.22, 21ur-14027, C37C3.9,
T06H11.17, F02D10.t2, mtss-1, adm-2, cpf-2, F31F7.6, ndx-6, Y53F4B.47, tdpt-1, ucr-2.1, 21ur-7749, ubxn-4, 21ur-15670, D1046.t1, cul-3, 21ur-8889, lonp-1, Y55D9A.2, Y53F4B.11, rpl-10a, C41C4.9, atad-3, F09B12.5, romo-1, hda-6,
rpl-26, seip-1, taf-11.3, C56A3.4, thoc-7, pmlr-1, pfd-5, C27H5.9, C34C12.9, hex-3, hrpk-1, C18B12.4, akap-17A, Y34B4A.7, Y48G8AL.19, trm-1, F55A11.1, rpl-5, K07C5.11, T24H10.1, rga-8, ZK643.9, ppcd-1, spcs-3, ctf-4,
pash-1, ubl-5, F56C11.3, lcmt-1, F10E9.7, F48E8.8, sgt-1, icd-1, Y57E12B.5, coh-1, Y48A6C.4, smo-1, F53H1.4, kbp-4, nprt-1, imp-2, hinf-1, zip-4, fbxa-141, F59A6.11, C03A3.8, tsr-2, Y47D3A.1, set-21, F46H5.2,
cyn-10, H09I01.4, rbm-7, eif-3.D, supr-1, cfim-1, taf-10, 21ur-1261, linc-153, C18E9.5, smu-1, H09I01.2, plp-1, Y76B12C.4, hda-11, T23G11.12, pph-4.1, ZC328.5, clec-53, rnf-121, C29E4.15, Y43B11AR.7, W02H5.2, rpb-11, C26D10.4,
rbm-3.2, rheb-1, WBGene00195249, rsp-7, cyn-7, ucr-1, F10E9.11, agt-2, sti-1, F56B3.11, spas-1, cbp-1, ZC443.3, R04F11.2, krr-1, T08B2.13, sup-39, fbxb-58, smr-1, Y53F4B.9, gly-5, C07A9.14, imb-3, nsph-1.2, B0523.6,
rsr-1, M117.11, cogc-3, Y25C1A.8, Y53C12B.1, Y54G11A.17, prp-40, col-72, 21ur-12279, lsm-1, F09G2.2, ubc-7, erh-1, lpd-9, 21ur-13802, unc-14, mir-47, gldi-8, ent-6, K08B12.7, C47D12.2, tofu-5, cox-6B, sri-5, cept-2,
Y56A3A.33, mrpl-55, C53C7.t1, T07F10.3, aagr-3, T21B4.t1, glel-1, C13G3.6, W09G10.t2, stc-1, F56A8.3, tsp-12, slc-25A42, gmeb-1, C14F11.15, C14F11.t1, W04C9.6, atp-5, rps-5, T22A3.11, F46C5.9, evl-14, sap-140, arid-1, cls-2,
F09B9.t1, dhhc-10, taf-8, Y55F3AM.13, btbd-10, spg-7, npp-8, Y57E12B.8, 21ur-5629, F12F6.13, srh-2, F47G6.t1, ZK20.8, gob-1, F25D7.9, C17H12.35, pig-1, R05F9.14, T26A8.6, F09E10.14, pde-6, pho-11, uba-5, F54C9.14, mrps-7,
Y71G12B.35, spd-1, serp-1.1, K02F2.8, rict-1, tim-1, gss-1, 21ur-12756, Y54E10A.6, rpl-23A.2, myrf-1, ints-5, T19E7.26, R07E5.16, T22C1.1, mex-1, C18H7.16, C01G10.10, cup-2, F26F12.3, gex-4, aps-2, ant-1.1, C52E4.8, W01D2.9,
ppm-1.A, abcf-2, xbp-1, F10D7.5, tag-280, pqn-21, Y38F2AR.16, hsp-6, tbck-1, sup-5, T10E9.2, rps-4, ech-5, rps-15, vps-4, rbd-1, pqn-20, sec-61.B, C34B7.1, trap-3, 21ur-5528, mev-1, Y39B6A.t9, nrde-2, npp-7,
pir-2, R01H5.2, C17H12.31, rpl-8, F55A11.10, T13C5.6, hsp-90, pqn-59, B0250.15, hmgs-1, C55A6.12, B0348.10, T04A8.8, aco-2, T03F7.14, pinn-1, rplp-2.1, rme-1, nap-1, hmg-6, epn-1, ufd-2, VW02B12L.t1, Y41D4A.4, misc-1,
fbxa-90, eef-1A.2, rpoa-12, Y38F2AR.14, tftc-1, ippk-1, Y37E11AM.2, hrpu-1, rps-27A, K11H12.13, F40B5.2, ngat-1, npp-13, C53C7.t2, D2005.4, rbr-2, sre-23, C34E10.10, Y5F2A.3, rps-21, abi-1, C43G2.30, Y92H12BR.3, H37A05.6, ndus-8,
linc-60, ldp-1, mtm-5, rbm-25, ric-19, 21ur-12120, Y54G2A.58, Y55F3BR.15, attf-2, F54B11.5, try-5, hsp-4, bir-2, mif-4, C25F6.15, R06C1.4, hsp-60, ric-3, fbxb-88, W06B11.9, vars-1, mrps-16, shk-1, uev-1, bet-2,
sec-15, calf-1, mir-229, F47E1.13, gly-9, K02A4.4, citk-1, npp-15, C04G6.12, C03H5.3, sup-7, F02E9.3, ndua-8, rte-1, san-1, rad-51, R05G6.5, mrpl-28, Y59A8B.12, F26F4.14, 21ur-14724, madf-8, gmn-1, immp-1, mtcu-2,
rps-24, F09C8.2, dcp-66, C01C4.5, ift-43, hrpu-2, Y59E9AL.36, Y24D9A.7, W02D9.2, C09H10.11, dnbp-1, Y57E12B.7, egg-5, lin-35, gsr-1, emr-1, T27A8.8, let-754, F55F8.3, C24H11.13, Y75B8A.49, ncs-2, nhr-47, 21ur-15099, grp-1,
rbm-39, smc-5, F29B9.11, 21ur-944, nsf-1, C34C12.8, C16A3.15, rpl-3, nars-1, mir-64, ZC477.3, cls-3, K04C2.10, pbrm-1, W06H8.16, nduf-11, K01G5.10, lst-6, T06D8.17, pbs-1, exos-8, W01D2.7, spr-2, mcm-4, Y71A12B.30,
pdi-6, rbg-3, panl-3, lig-4, mrpl-49, eaf-1, C27A2.t1, Y55B1AR.2, copd-1, M03C11.3, ZK546.18, pdi-3, C27F2.9, mpz-5, T06E8.3, prp-18, vps-28, F41H10.4, ska-3, tag-322, C50B6.3, bca-1, tatn-1, rsa-2, C16D9.11,
F41B4.3, calu-2, sar-1, mir-8186.2, srdf-3, fau-1, acs-2, sms-2, ZC443.8, nasp-2, C13G3.8, gclm-1, smgl-1, ints-4, atg-18, Y82E9BR.30, nduf-6, rpa-2, eif-3.E, pas-1, R13A5.16, Y57G11C.3, F26G1.1, lin-38, nduv-3,
hil-3, pptr-2, F44E7.17, meic-1, K11D2.4, Y48G8AL.18, clh-5, hcp-6, 21ur-14312, T04C10.9, ZK994.7, clu-1, cor-1, C28G1.t1, ssup-72, C27H6.5, 21ur-13227, T28B8.1, mekk-3, nath-10, srp-7, trap-1, sna-2, snap-1, unc-115,
Y17G9B.5, C46C11.5, tag-72, copg-1, K02H8.5, sqv-3, ubc-6, nhr-119, lsy-12, pfs-2, gst-27, F01G4.6, K07C10.6, F54D5.9, F42A10.5, Y7A9D.65, B0412.6, iff-2, unc-108, eor-1, tasp-1, C37C3.2, scc-1, aqp-10, vps-32.1,
R107.5, dsh-2, sls-2.17, unc-59, C14B9.13, B0250.19, swsn-1, 21ur-6138, F35G2.3, bmy-1, spcs-2, mcrs-1, F01D5.12, rpr-1, Y71F9AL.9, rpl-39, tag-123, C52E4.7, C08D8.6, plrg-1, C14B9.t2, algn-14, ufd-3, 21ur-14492, clpp-1,
gcy-33, dip-2, pnpt-1, W03C9.5, ceh-38, pfd-3, Y59E1B.t2, T28B11.18, C45G9.2, arv-1, ego-2, cox-5A, jhdm-1, K08E7.t1, twf-2, Y54F10BM.13, ZK563.t1, taf-6.2, dkc-1, nola-3, eif-3.I, F40F11.6, Y87G2A.1, Y32B12B.2, intk-1,
lin-9, marb-1, F25B4.4, rpn-12, C16B8.t3, Y75B8A.19, shc-1, T19A6.1, rpl-13, M70.5, ubql-1, exos-9, C50E3.5, C27D6.14, sna-3, pus-1, T28B4.t1, mir-66, F49D11.t2, dhs-11, col-2, R11.t1, tag-65, F47G4.9, snt-2,
F54C9.12, 21ur-10547, W05B2.8, dnj-11, ttll-4, trap-2, xpo-2, C16D9.13, F46G11.t2, tag-281, aka-1, F32D8.14, simr-1, snr-3, usp-14, cwf-19L1, F31F7.5, F02D10.11, dcn-1, C18B2.4, sec-3, Y51H4A.939, tif-1A, cpt-2, T14F9.t1,
micu-3, C45B11.9, F21C3.t1, wee-1.3, act-1, R07E4.7, Y45G12B.2, 21ur-7860, nduc-2, Y54F10AL.1, F13C5.2, tmbi-4, his-6, T22A3.t1, 21ur-14023, zig-7, F28C10.3, B0024.11, mcm-2, chch-3, C56A3.5, rab-7, let-630, usp-39, C17G1.11,
dad-1, ZK265.10, 21ur-3995, T03F7.8, wbp-4, rsp-5, ZK622.t1, R01B10.7, fkb-1, wwp-1, emc-6, nhr-32, F36A2.9, mir-53, lin-54, sftb-1, F37F2.4, F53H4.6, tag-353, mff-2, sls-2.2, F56H9.2, srr-10, crh-1, C14F5.10,
flap-1, Y22D7AL.10, vdac-1, nhl-3, hpo-9, glr-6, orc-5, lin-53, Y105E8B.15, rae-1, mccc-1, F39H11.1, hrpf-2, F19C6.2, R13G10.5, attf-3, cogc-2, sls-2.1, F21C10.3, 21ur-14704, ZK593.14, C49H3.3, F55F10.1, nuo-2, rab-18,
F38E11.9, E02H1.1, C37A2.t1, Y65B4BR.10, F26E4.16, C51F7.4, hxk-3, rbg-2, T06G6.15, hut-1, mrpl-12, sls-2.5, slc-36.1, F59C6.19, Y75B12B.16, C14F11.26, C45B11.8, W02H5.17, cmtr-2, F25D1.11, 21ur-13014, ndc-80, C10F3.16, Y82E9BR.27, ZK418.5,
spig-18, F25F6.t2, K08F4.3, pri-2, snb-1, 21ur-12807, bath-36, vnut-1, lin-28, C01G10.7, nhr-142, T06D8.13, K02A4.t1, ari-1.4, tin-9.2, ept-1, npr-23, R160.11, rsd-3, mir-354, tag-342, ckb-4, T27A1.1, mog-4, sls-2.16,
vha-12, F59C6.15, dnj-9, Y34D9A.3, ZK622.8, gbf-1, txdc-9, C37H5.16, F15G9.t2, atm-1, 21ur-8766, W08E3.4, dot-1.1, F54D8.7, Y39B6A.70, C47G2.6, sws-1, sup-35, wrm-1, pabp-2, T28D6.10, ttb-1, Y87G2A.18, mrck-1, Y67D2.2,
rde-2, eef-1A.1, mob-3, B0334.12, zipt-7.1, mfsd-13.1, polh-1, C52B9.4, C06A6.2, cash-1, rpl-9, pas-3, zip-2, VF15C11L.2, F38A1.8, rpl-22, plin-1, F54E7.11, tiar-1, perm-3, F22D6.8, C07H6.9, rps-14, tbcd-1, arp-11,
C14F5.11, Y59A8B.37, ptrn-1, C47E8.4, Y55F3BR.19, K07D4.2, fipr-17, cyy-1, cnnm-2, rpl-38, T07E3.4, ecps-1, F27D4.4, dnj-14, F48A11.4, C45B2.6, ltd-1, wapl-1, C25A1.16, C18D11.3, Y81G3A.1, Y39G10AR.11, aps-3, Y15E3A.13, nhr-68,
C39F7.7, M106.6, cel-1, F56G4.6, erp-44.1, orc-1, pdtf-1, rpl-7, 21ur-10433, C14B9.t1, M02F4.t2, ZK858.6, C38C6.9, F07F6.2, mrpl-1, F25F6.4, rnf-1, phip-1, atp-4, F25F6.t1, B0491.6, ifg-1, E01A2.9, M163.19, lin-7,
dlst-1, C26D10.3, vbh-1, R01H5.t1, haf-3, tub-2, C42D8.14, F20D12.10, micu-1, 21ur-13616, pfd-6, enee-1, mrps-25, C14F11.30, ZC21.10, K11H12.t1, Y48G8AL.17, lgg-2, F12F6.11, cdt-1, Y116A8C.9, F07E5.5, Y37E11AL.3, ZK643.2, 21ur-10890,
C15H9.5, Y71A12B.31, baf-1, cwc-15, mpdu-1, let-70, sym-4, T09F3.4, F15G9.t1, 21ur-11432, dhhc-14, C18B12.9, C02B4.8, F20H11.4, C14F11.14, C41C4.11, C28G1.9, eif-3.J, rpl-35, hat-1, maa-1, T23F6.3, nhr-48, K08F11.6, T14B4.3,
ZK795.2, xbx-3, mir-5549, gfm-1, cogc-4, C53H9.2, pafo-1, scpr-1, rde-8, linc-78, fib-1, F52H2.13, spk-1, let-391, pfd-1, 21ur-13444, ZK899.t1, miz-1, arf-6, syf-2, C16D9.10, akir-1, F53C3.6, H41C03.3, tag-340,
ntl-2.1, C06B3.6, F26F12.11, Y75B8A.18, T28B11.17, B0393.8, clic-1, Y71H2AM.6, Y38A10A.8, F57A10.2, sir-2.1, F55H12.7, F17H10.8, mrpl-45, idhg-1, 21ur-7304, mlcd-1, rbm-5, lpd-2, dnj-20, Y75B8A.7, cyn-4, F53G12.16, T23H2.3, mrg-1,
mib-1, Y41E3.8, T28B11.14, F22D6.14, eif-6, ostf-4, tts-1, mom-1, K06H7.7, zwl-1, tmem-107, T06H11.18, nssp-79, mrps-35, arle-14, ntl-11, F32B4.t1, F28C6.11, 21ur-11836, nol-58, F08D12.12, F26E4.14, lmp-1, C06G1.t1, fbxb-85,
linc-84, F32D8.5, sco-1, C24G6.12, eif-3.C, F41D9.15, glit-1, tmed-10, rgs-2, cpz-1, F57F5.7, abcf-3, syx-5, unc-85, sls-2.4, W09D6.t2, lpd-6, K04C2.t1, R12C12.13, agef-1, prp-8, smim-14, M117.12, M01F1.4, W09D6.10,
F39B2.3, F14B8.t1, C08F8.9, mir-392, ify-1, Y119C1A.1, sls-2.8, sop-3, 21ur-6749, jtr-1, C33A12.4, mog-3, rnp-6, M04F3.4, F16A11.7, rpl-12, 21ur-1645, sec-16A.2, ajm-1, Y46G5A.40, natc-1, spe-39, F16B12.6, cdk-7, gex-3,
D2021.5, gale-1, F25F6.3, Y71G12B.13, F01D5.14, 21ur-6245, ZK829.13, C02B10.4
